hsa-miR-9-5p (part 2 of 2)
Homo sapiens, DIANA-TarBase v9

Targets supported by PAR-CLIP, continued:
XRCC6, MPHOSPH9, KCNJ2, GNPDA2, NCS1, LATS2, COL18A1, PSMD7, ENSG00000248751, BMP2K, SGF29, INTS2, KIFC1, DDRGK1, GEN1, EGLN1, LRCH3, CHTOP, IL17RA, RAPGEF2, TEX46, CHIC1, CSNK2A2, SPTY2D1, POLR1C,
MYO19, SMIM7, TPX2, MRPL45, RBBP8, SV2A, THBS1, MOSPD2, ATP6V0B, KIAA0319L, HMGN3, MKI67, PDAP1, PLAA, ZFP1, PPP1R13B, RNF26, ATXN10, ATG14, CCT6A, LRP8, MAP1LC3B, NSDHL, PEA15, CYBRD1,
PNMA1, CRTC2, CALM1, LLPH, PSMC3, MFAP3L, EIF4B, TPRKB, MPHOSPH8, NOL4L, MTSS2, DIS3L2, ACTG1, SP3, MTHFS, LUM, LRCH4, BAG6, KLC1, EIF5, EIF5B, MTA3, CASP8AP2, BAZ2A, FBXO28,
NCOA1, EHD1, CIC, CCND3, COBL, COQ8A, RNF10, ACP2, ZMIZ1, RB1, PBX2, TNNT3, GLYR1, HK2, ZNF629, HAX1, SFSWAP, ZFYVE26, PRDX2, RYK, DAG1, EPHA6, GTF3C4, BAG1, RPL31,
LGI2, FOXP2, ZNF490, IFT57, TOPBP1, CCDC43, ZNF585A, JMJD1C, TMEM214, RPRD2, ASIC3, FBXO41, RFC5, TMBIM6, AHCTF1, THYN1, RAB40C, NAIF1, CNPPD1, MYC, NOTCH3, NPDC1, FAM219A, IGF2, PCDHGA12,
INTS6, LZTR1, ALDH9A1, HMGXB4, KNL1, HDAC1, VEZF1, LMAN1, CCDC174, RBM22, CTBP1, DCP1A, JTB, GNL3, SH3GLB1, NSUN2, WDR1, TERF2IP, RIMS3, ZNF772, SLBP, ZFYVE27, POLR2J3, ATP6AP1, NCBP2,
PSMB4, ANKS1A, PDCD7, OSBPL8, AKT1, PGAP6, CEP170B, TAF15, RASAL1, XPO1, SKIDA1, GFI1, RETREG2, HP1BP3, AVL9, EIF4G1, THRA, DCAF7, IRAK1, RELA, APOBEC3C, NDUFS4, HLA-DPA1, B4GALNT1, METTL5,
HIVEP2, ZNF445, DNAJA2, ATR, MAP3K11, ATP13A3, INPPL1, H2AZ1, NAT10, GUCD1, AGAP1, INSIG1, ALG11, TMED5, ABLIM1, AHNAK, ZCCHC3, UNC13B, SRSF11, U2SURP, EBNA1BP2, SLC39A7, POLR2A, SYNPO, HSPH1,
PIK3CA, TMED4, SERINC3, WDR45B, ZW10, XRCC3, PRPF3, ELAVL1, NAMPT, PSMD13, REV1, RPS19BP1, UBE2Q1, FOXM1, CPA4, SCAF1, CHAMP1, TTF1, MUC13, SPIN1, LAD1, PDCL3, RPL23A, LMNB2, SLC71A1,
DUSP2, TNFRSF10B, DCUN1D1, GSR, EIF3D, RCC1, RBM33, ATL3, ING2, MRPL20, SECISBP2L, SMARCA2, CPSF1, LYRM2, MMS19, VPS37C, DIPK2A, SQSTM1, INCENP, KLF2, KDM5A, KPNB1, MED1, HIP1R, MIPEP,
SMG5, NTMT1, MADD, PLSCR3, ING1, RAB6A, MAP3K9, GPR176, ATP9A, DIPK1A, ANKRD40, KIF20A, TBL3, TGM2, PDSS1, RGL1, PHF21A, CDCA2, CREBBP, CCDC142, GTF3C5, CHD1, SMARCA5, SOX9, ZNF544,
CYREN, LTBP1, F11R, NKRF, ARPC3, DVL1, ZNF175, RAB11FIP4, ACBD3, SLC3A2, ZNF197, DNMT3A, IGDCC4, TMEM127, ACE, ZNF518A, ZNF263, BCL7A, COL3A1, HNRNPUL1, CRLF3, CIAO1, IDH1, PYCARD, E2F2,
YWHAE, PGAP2, HDAC9, SELENOF, USP6NL, ISG20L2, DDX47, ANKRD33B, NDRG1, MAX, CDCP1, H4C8, NBR1, FAM171A1, LIMD1, SYMPK, TRIAP1, SOCS3, TRUB2, CXCL8, POMP, USP11, THUMPD1, LOC114841035, CAPNS1,
MTPN, PLEKHD1, STX10, MARK2, ZBTB10, H2BC21, ZNF716, IPMK, IARS1, ITGA5, MCM10, RPF1, THOC7, POLR2E, DIDO1, HNRNPK, NLGN1, PARP9, GDF15, RPL11, ST8SIA4, FBXO42, PPP1R12A, TFAP4, MASTL,
SAMD4B, UTP4, COL25A1, ELL2, DMAC2, DHX36, STX3, TSFM, ZFYVE9, PTCH1, RAD51AP1, CSF1, KDM1A, PIEZO1, DNTTIP1, CDCA7L, RASA2, ATF6, ANO1, ZNF280D, SP140L, SLC39A9, BFAR, NOM1, LIN28B,
RNF6, MKNK1, NFAT5, MANF, SART3, BAHCC1, KIF5B, CNN2, WDR3, EML4, ENSG00000250644, SREBF2, GPR107, CRAT, RIOX2, PLK1, DVL3, COMMD2, FBF1, SNX6, SAR1B, HBS1L, PPID, RGP1, PLD3,
DHX8, CDK12, ZNF75D, MTHFD1L, NEK6, SLC4A2, ING4, CANX, MARF1, ZNF385A, MGAT5, FZD5, ZNF768, NUCLEOLIN, WDR26, CLCC1, SERF1A, FNIP1, ZBTB1, PARD6B, BCL9L, ITFG1, KIF22, RNF138, TXK,
MOSMO, GOLPH3L, RBM6, CLIC4, SNAPC2, ADGRE5, ID4, EIF2A, AR, KHDC4, WDR36, EWSR1, MIGA2, RHOC, TRIM33, GOSR2, MDK, TNKS2, RING1, FGF11, NDUFS1, TOB2, TSLIG2, PIP5KL1, KLHL21,
RBM12B, TKT, KRTCAP2, CREBRF, EIF3I, SNRNP70, STARD4, TRIP11, B3GNT5, MLXIP, R3HDM2, ATF4, LGR4, PUM2, SLC6A6, ARID1B, NEMF, PLBD2, MDFI, COA7, PDZD8, FKBP14, SLU7, POLR2C, PNISR,
PIN1, KLF16, PPP6R1, NAA10, BRPF1, NDUFAF1, TSLIG3A, ZNF217, TPRN, ARHGAP27, HBEGF, TALDO1, CCDC9, MRPS28, CLIP2, TNFSF13B, CDK4, GCOM1, CDK2, DYNC1LI2, GANAB, TRAK1, FAM91A1, HCFC1R1, HECTD1,
PILRB, SMU1, SF1, ZFP41, H4C3, TSLIG3B, DPYSL2, SPC25, MARCHF6, DDX39A, HMGN2, ZNF12, NOP2, YWHAZ, SGCB, PLEC, TRIP13, SNRK, IMPDH2, ATF2, PON2, GATAD2A, JADE3, CTDSP1, NEB,
PLVAP, ELFN2, LRFN3, GGPS1, JMJD4, RAD54L2, CDK19, IDH2, MEN1, LAMC1, MGA, SEC13, MEF2C, TMEM50A, SOD2, KANSL3, ARRB1, SENP3, AXL, ZC3H12C, ZNF689, CYTH1, COPS3, TWNK, CDK2AP1,
BZW2, ZDHHC8, SELENOK, PCBP4, LIX1L, PGK1, PKN3, FAM117A, RNF216, HEATR6, PTTG1IP, RNF111, CHD6, KMT5A, CSTF3, TRAP1, CEP85L, PTPRS, XRN1, PNPLA6, RAB7A, CFL1, BCL2L13, NFYC, CCNJL,
CHURC1, MAT2A, ENSG00000270299, TTI1, ATMIN, EIF2AK4, TRMT2A, FAM167A, EIF2AK1, SDC4, KTI12, ATP2A2, TRIM25, TNRC6A, ZC3HAV1, ARMC9, MSH6, SRSF9, ICAM1, KCNS3, ELP6, MAPKAPK3, ARL8A, NDUFA8, SACK1F,
OTUD7B, TEAD4, AHCYL1, PSMC3IP, LTBR, KLHL42, THSD4, SSH1, PEX1, KDELR1, KPNA3, HNRNPH3, HNRNPAB, LAMP1, WBP1, GYS1, CD59, BRWD1, FBXL2, CYB5B, ATG2B, SREK1, RAD23B, TBC1D16, CTTNBP2,
ITGA3, ESRRG, EPC1, LASP1, OS9, CREB1, DUSP4, FBRSL1, UBR1, SLC20A2, LRIG3, THOC5, CNBP, LETM1, SPINDOC, GRK2, SEC31A, SFPQ, SOX12, GTPBP1, RPL35A, VTI1B, FKBP15, CACTIN, DCAF1,
URGCP-MRPS24, USP38, IGSF3, TMTC3, LSM14A, LRRC1, ADM, EIF4EBP1, DLL1, GSK3B, GDE1, MTRNR2L1, CRTC1, SLC29A1, EEF1AKMT3, SLC61A1, GPI, CASP8, PXN, MSRB2, SLC16A1, PARS2, CTTN, PTPRF, GTSE1,
ORC1, DONSON, ASAP1, PRIM1, IRS2, ZNF850, UBN1, ADAM19, GOLGB1, SOCS6, FNDC3B, MACROH2A1, SYVN1, BCKDK, ZBTB18, GSK3A, DSTN, SLC35E1, MAF1, ZBTB7B, OSBPL7, LRRC42, TACC1, ZMYM2, ZBED1,
RHOB, CD9, GDPD3, TMOD2, BRD2, GLUD2, RPLP1, PHF19, NIPBL, KRT8, ECI1, SLC2A1, MORC2, MET, CIP2A, SCAF11, H2AC20, ZNF426, TWF1, TRMT10A, FCF1, GMFB, ZNF780A, PGM3, DCK,
TTC28, KCTD15, CBL, DDX10, SH2D3C, H4C5, BTG2, BTN3A2, GOT1, LSS, ITGA4, MTCL3, ZC3H4, NOP56, SRSF7, ARMH4, GPN3, TBK1, EXOC8, KCNH3, CRIM1, STEAP4, RTL6, CNOT11, CPEB2,
ANXA1, FIP1L1, CBLB, GATAD2B, EIF4E, STRN4, GNG12, PSMD1, ZNF33B, NAP1L1, ZNF562, ILRUN, PTPN3, H2BC15, CUL4B, NELFCD, LYSMD3, NOL6, POLB, PGM2, FANCL, NFIX, PHF3, SEPTIN3, LRPPRC,
UBAP2, FAU, LIMK2, EIF3F, RPTOR, RANGAP1, DNAJC9, TIMM44, ANAPC16, RBFA, GPM6A, GLE1, AKT2, NISCH, CSNK1G3, INSR, TSPAN1, GRN, DDX42, URB2, DSC2, DGCR8, DOCK1, ANKHD1-EIF4EBP3, SLC38A9,
ALDH7A1, BCR, DHCR24, NHLRC3, API5, CRKL, DCTN6, CENPQ, LARP4B, SLC7A6, SSC5D, TADA2B, GPD1L, GPKOW, STIL, RAD23A, CH25H, MTA1, TNFAIP3, PPFIA1, STOML2, ATAD2, HOXB5, DNAAF10, HNRNPDL,
E2F4, MTMR9, ATP6V0D1, TBC1D20, PRLR, ZNF596, KDM3B, UTP11, ARRDC4, TOP3A, ELF2, IK, ADPRS, RNF168, PLAGL2, IKZF1, COL9A2, KANSL2, CNOT1, HMCN1, JARID2, HIP1, RPS6, JMJD8, CHERP,
KXD1, TRMT1, BRCA1, SRSF4, XPNPEP1, ZMYND8, PABIR2, SMC1A, VPS13B, NDE1, PTPN14, ROCK2, EDC4, DDAH1, FADD, ERMAP, SLC7A1, TBC1D31, PIP5K1C, TMED8, TLR10, CAPN2, ZFYVE16, E2F3, UBE2T,
OTUD3, DDHD1, BNIP2, PRCC, ERP29, ATP5F1A, DHX9, ARIH2, TIMM23, RIC1, MRPL14, OTUD4, PLOD2, PPIB, DMD, POLE, S100A6, GDI1, SRRT, SIPA1L3, AMOTL1, ABHD18, SLC7A6OS, CCAR1, TTC7A,
PQBP1, CBX8, LMO3, MOB4, GCC1, KLF6, MDH2, DCXR, RPRD1A, MAPK8IP3, TRAPPC8, SLC35B1, SMAD3, BMP4, ZNF746, RNF139, ZIC5, USP3, PKP2, YRDC, ALS2, ENSG00000285253, MIDEAS, DDB2, H4C4,
FLNA, TAF10, GRHPR, EIF4A2, NUP62, DLC1, GID8, CTNND1, COXFA4, SLC6A4, H4C14, NOC2L, CLPTM1, DROSHA, PRPF6, LCORL, SAP30BP, ZNF35, NHP2, GSDMB, EIF2D, ATP13A2, NPNT, ZNF793, EIF2B1,
AK4, KAT2A, NCAPH, GTPBP10, NUP214, ATG13, DDX54, HNRNPR, FASN, CYP26B1, STXBP5, KLHL5, ZNF480, SH3BGRL3, INTS11, CELSR3, CCNL1, NQO1, KMT2B, ERRFI1, UBE4A, RUSF1, MARCHF8, NSD2, NAV2,
ARHGDIA, JADE1, HSPA5, GIPC1, CEP55, STAU1, MAPKAPK2, AHSA1, PIM1, ADA, ZCCHC9, ATXN7-1, CDK9, ERVK3-1, NGRN, CEPT1, BAG3, NAPB, ZNF624, PCTP, ASH1L, NCKAP5L, MESD, MRRF, TMEM14C,
PXMP2, SLC25A46, ZHX1, CALD1, AQR, CEACAM21, DAB2IP, RPL36, ZNF346, RPS25, LNX2, AASDHPPT, ARPC5L, NEK4, MED13, OAS1, FNDC3A, SCCPDH, ZNF292, BRPF3, PTPA, VTI1A, ZNF354B, MYO5A, BDP1,
RTL1, TEX2, CLSTN1, SETX, TRIM28, DEK, CDT1, RESF1, GPR158, PDIA4, GALNT7, ABR, OGFR, CHRNA10, SLC1A3, IRF1, JAG1, ASAH2B, GPT2, ZNF473, BNC2, RTL5, DICER1, CPLANE2, CARD10,
KHNYN, DNAJC1, SRPRB, EFHD2, SLC35H1, BTBD10, SELENON, SMAD7, PSIP1, SLC7A11, USO1, ZNF600, SCYL1, TERF2, NXF1, TAF5L, GPR179, TSNARE1, DOCK8, FAM234B, MZT1, AHR, SEMA5A, ACOX3, CD99L2,
RARS1, TIAM1, H3C10, G2E3, RAB3IL1, CDC50B, TCF20, PRR12, BICD2, MINPP1, SH2B1, PRUNE2, ETV3, SAMD9L, RBM3, POU2F2, DUSP1, VCPIP1, PARK7, ATP6V1B2, GSDMA, LCP1, ELF1, ELP2, ADCY3,
H2BC6, CFAP97, TCOF1, DIP2B, EYA3, YY1AP1, RPL13A, PLK4, AGRN, MRPL9, ZNF525, PLS3, CEP57L1, PLK2, SMAD4, EXT2, FAM20B, MED25, SEC61A1, HPCAL1, GIT1, ADAR, CEP152, MIA3, RSRC2,
MRPL15, JMJD6, ZC3H12A, SCRN1, MGAT2, ZC3HC1, METTL16, ZNF142, MTMR3, ARL5B, SLK, KPNA2, RPLP2, CDK8, GNPTG, ZNF316, SKIL, ZNF234, CHD7, HACD3, CELF1, UBQLN1, PPP6C, MARVELD2, ATP1A1,
ZNF440, EIF4A3, UFD1, FILIP1L, ASXL1, RAPH1, ALDOC, MIX23, LYAR, ENSG00000258311, HPS3, SLC2A4RG, PPP2CA, MYBL2, TIMM22, ANKRD50, CAMSAP1, TNPO2, NGDN, S100PBP, EPS8, PLEKHM2, HSF2, HNRNPL, SLC39A6,
TAF3, GPSM2, RNF113A, PGM1, ASS1, PODXL, CCDC82, MTMR12, ASF1B, NCLN, EIF3G, HNRNPU, HAS3, WASHC2A, WDR82, MEF2A, PGAP1, PYCR2, CASP3, STEAP2, RAD18, CYB561, CPEB3, AP3M1, QRICH1,
APOOL, POP1, RAB30, HSPA4, FUBP3, TSPYL4, KBTBD2, H2BC4, PRMT1, SUB1, NPC1L1, DYNLL2, RFC1, PTCD2, KSR2, FBXL18, WWP2, KIAA1671, RNF169, ZBTB4, FPGS, RPL28, SPRY4, TMOD3, CCDC12,
PKD1, PVR, FLII, SMIM15, CREBZF, TP53I11, PRMT3, JAG2, EIF4EBP2, CDC6, CSNK1G1, PRSS23, LRRC8B, ZNF699, KLC2, AURKB, NADK2, TCIM, PPIF, KDM4B, SPRED3, SEMA6A, TNS3, PAF1, TOR1AIP2,
PTGFRN, ALG2, LAMP2, NELFA, TSC22D1, VPS52, ABI1, TIMM29, SRI, MRPS30, ZNF776, NHLRC2, ORMDL3, AGAP3, DTWD2, AIFM2, FBXO22, EIF3E, ERGIC1, SLC39A3, RPLP0, MRPL4, PPP1R8, TCF3, S100A10,
BCAP31, SERBP1, PLAU, ZFR, ARHGEF11, VAPA, CHEK2, SRP19, HSPB1, RITA1, HSBP1, KLF10, GPHN, TET2, LRP4, SEMA3C, HMOX1, PHC3, ARGLU1, MEX3C, NUFIP2, YBX1, MRPS27, ABL2, ZNF664,
TRPV1, PRDX1, YTHDF1, CD276, ZNF487, FOCAD, SLC35A4, HEXA, CDKN3, MC1R, CBX6, TOMM22, PACS2, VIM, CENPE, SLX4, DDX52, ZBTB48, ATG5, VPS26B, KHSRP, AMOT, GTF3A, ELOVL6, CLSPN,
SUPT4H1, C6orf89, UROS, MAP4, SPPL2B, KHDRBS1, ZKSCAN1, MBNL3, DHX15, UXT, SLC39A8, SUPV3L1, TBL1XR1, PLEKHG2, SLC12A6, USP16, SOCS7, SPATA2, PTMS, CNKSR1, PRX, PCYT1A, PCNX3, BMS1, ZIC4,
SLC11A2, FBXO38, PDIA3, AKT1S1, POFUT3, KANSL1, ATP5F1B, MTFR1, TPM2, UQCRC2, EDC3, POLR1A, RAC1, DOLPP1, TMEM170A, SPCS3, DEGS1, SREK1IP1, SERINC1, SRSF2, ENSG00000111780, EDIL3, ERFE, LOXL2, AEN,
HPS4, PPP2R5D, LEMD3, RPL19, CSNK1D, HMSD, ANKRD49, INPP5K, PAXIP1, NUP42, GOLT1B, HIST1H3B, SPOPL, PAG1, PGBD4, SAMD9, EHD2, EPSTI1, RBM25, IMP4, RSL1D1, SUPT5H, PAFAH1B1, KBTBD4, H2BC13,
SERTAD2, TMEM161A, SIL1, GNB1, DDX23, HDGF, DDX39B, TONSL, SZT2, PHLDA3, SLC35A5, TNFAIP2, KMT2D, DCAF10, CCND2, BAG2, GTF3C2, DAPK1, ZNF598, WTAP, SMARCA4, BSDC1, ATAT1, DDX24, BKGD,
ESRP1, DYNLT1, TET3, CCDC92, SETD1B, ATP5MJ, AMMECR1L, BUD31, SON, GTF2A1, LMAN2, YWHAG, CRTC3, CCDC6, COL6A1, TRAF3, YAP1, TRAPPC2B, MRGBP, PKP4, FOXK1, RAB14, DDX18, C1orf174, UGT2B4,
TMEM50B, TOMM5, GPR83, ARHGAP39, PPP2R5C, PIM3, LSM11, TRPS1, NOP58, EME1, SEPTIN11, ITGB8, ABL1, FBXL20, LRRC23, GGNBP2, NUSAP1, HIC2, NOSIP, ATP5F1C, WDR46, PPM1K, STAT2, MAZ, SAMSN1,
FHIP2A, RNF115, CYRIB, PACRGL, EEF2, CAPN3, ILF2, MAPKBP1, SF3B6, GABARAP, FAF2, NUDT12, EFNB2, CCDC186, YTHDC1, IL6R, PRPF4, SUGT1, TPM4, TXNDC12, PUF60, SUV39H1, CCNG2, UBC, CWC22,
KITLG, KLF13, ZNF281, ELOA, SPAG5, CHKA, LGMN, E4F1, KCTD10, DCUN1D5, FAM32A, H2AC21, GK5, POGLUT3, PROCR, RSRP1, TAF7, LARGE2, SDF4, NEO1, FAM53B, FKBP11, CHCHD1, NDUFA6, IQCE,
RBMX, ERCC3, CDC42, CIT, TSPYL1, CHMP1B, CALM3, TIMM8A, SH3PXD2A, PLCL2, H2AZ2, DBR1, HNRNPA2B1, JUP, NDUFB3, EIF2S3, CUX1, APEX2, HYCC1, TSPAN3, SBNO1, PRPF19, TMEM129, STIMATE, HOXB3,
USP8, NKX3-1, ATAD5, TRAPPC9, SEC16A, KRR1, PRDM15, NT5C2, MFHAS1, TFAM, TET1, TMED2, CDH15, LRCH1, PPP1R10, UGCG, TACC3, GLRX5, AP1B1, AP5Z1, KPNA6, ZDHHC17, TBC1D14, HOXA9, ST3GAL1,
MCM3AP, CD226, HNRNPH1, PPP1CC, SIRAL1, GLCE, COPG1, NFIC, GRWD1, RRP36, SH3RF2, ILF3, SGMS1, TRIM41, NMD3, APLP2, ESF1, IRS4, SMG1, CCHCR1, MIEF1, KDM5C, MRPL51, EHBP1L1, SLC39A1,
CTDNEP1, S100A16, DKC1, WIPF2, SLC15A4, CNP, KRT81, LENG8, USP14, OPHN1, MRPS18B, MTIF2, WAPL, PUM1, MATR3, HLA-DPB1, DNPEP, PHTF2, CLIC1, FRAS1, BPGM, EZH2, ABCF2, ATXN2L, PIKFYVE,
HDGFL2, PAK6, MLLT1, EPAS1, ARFIP2, SRSF1, TBCB, MRPS23, SERTAD3, KIT, RGS10, PTPN1, ZP4, DPY19L4, PIGK, CDC50A, SCMH1, NSD1, MBD3, ZFHX4, YWHAB, CALR, GNAI1, PDIK1L, HES1,
OSBP, NEK2, SLC35B3, TSSC4, TGIF1, CLDND1, PPP4R1, BCL6, TTYH3, MYO9B, SHMT2, SRPK2, YARS1, CDV3, DCLRE1C, CD99, BRD10, BRIX1, MYH14, HMGN4, ITPR3, PRAME, MCM7, TP53, DUSP16,
SOWAHA, EIF3B, TUT1, CENPL, NACC1, MAP4K3, ZNF384, ERVMER34-1, SEC61A2, RHOU, ANKLE2, SF3A1, MSANTD3, UBE2L3, CXXC1, REST, WWTR1, MARK4, UQCRFS1, DRG1, IL1R1, STT3B, HNRNPD, MPHOSPH10, PKM,
CHAF1B, PRICKLE1, EIF3H, DCTN2, MYH7B, LIMA1, SYBU, FZR1, DDA1, SFXN1, LAPTM4A, HEG1, SMCO4, METTL13, ZFYVE19, GNAQ, MRC2, POLR3E, PCGF3, DHX30, ADCY7, AGPS, GPRC5A, ZNF589, SLC16A5,
ALG12, SENP5, ZNF280B, PSMC5, TIMM50, AASS, METTL14, WDR12, CHCHD3, COPA, SCAF4, DPP9, COG3, GAB1, RND3, MTHFD1, GRB7, CDCA8, KIFAP3, PRDM4, HSPA13, MAVS, LETMD1, PANK3, GAMT,
RCE1, TSR1, ADD3, AKAP1, KCMF1, GAA, ATP9B, UBE3B, CORO1C, PSMC4, LRFN1, COPS2, ALKBH1, SLC10A7, ALDH18A1, RBM10, B4GALT1, JOSD1, VPS29, PA2G4, IP6K2, KMT2E, ANKRD13C, SEZ6, LDLR,
RAD21, KLHL1, SHOC2, BRK1, BIRC6, EHMT2, ZNF184, TPI1, ERC1, ARL6IP5, IVNS1ABP, SPAST, CTNNA1, HAPSTR1, CLPTM1L, S1PR4, ILKAP, ZNF91, MYO18A, KDM7A, MTCH1, PLOD1, LIN52, GPX7, BUB3,
MLLT6, PPP1R15A, NDRG3, FBXO30, BAG5, ALAS1, SATB2, RAI1, GFER, DELE1, RAB29, ADIPOR2, TAFAZZIN, E2F8, TMEM200C, MYL12B, PRKACA, NMT1, CBFA2T2, SF3B2, BRCA2, RBM15B, DIAPH1, AGGF1, MACO1,
CTCF, NET1, MEIS3, GOT2, AAR2, RAB18, PEX19, ATP5MC3, BRD3, PIP4K2C, WDR24, WBP11, SDHC, CSK, AMOTL2, CEP104, TTC21B, DSEL, PTTG1, RPL27, MS4A15, NUP50, SLC35A2, SS18L2, GNB2,
PRDM2, RALGAPB, FOXK2, HNRNPLL, ATP6V1G1, CHD4, MPP7, G3BP2, IFT38, CAP1, CALHM2, TCF12, AP3D1, ICE1, UBAP2L, CENPF, KIF1C, SLC20A1, GCLC, ANO8, SGSM1, ZNF639, ZNF514, OXSR1, PRPF40A,
ZNF740, FAM168A, UBQLN2, PTP4A2, ZNF548, CABIN1, PPIP5K2, NCEH1, CHTF8, NDFIP1, AIRIM, BECN1, ZNF609, EMC3, DTD1, KTN1, SKP1, CAPN7, RNASEK, PSMD12, AIP, FAM76B, HNRNPF, BCAT2, KIF3B,
MYL6, PHF20, MGME1, RNF4, SNRNP40, SLC5A6, AIF1L, CNOT7, NUP210, MKLN1

Targets supported by PAR-CLIP, RNA-Seq (86):
NTAN1, ANXA2, POLR3G, PTPRJ, ZBTB38, DSE, CSNK1G2, TBL1X, C2CD2, DISP1, SLC30A7, RHOF, JUN, CD2AP, DCAF12, FOXP1, FN1, ATP8B2, KANK2, PYGO2, SLC16A7, NT5E, FYTTD1, HIPK2, DNAJC3,
TMBIM1, IGFBP4, NFATC2, NID1, ULK1, REEP4, POLR1F, FBXO7, GATC, SZRD1, ITGAV, PHLDB1, TRAK2, PLEKHA1, SERPINB5, RANBP9, GPX8, ZDHHC5, PIK3C2A, KIRREL1, NHSL3, APPBP2, TGOLN2, PREPL, PAIP2,
CKAP4, SLC30A6, LIN7C, RBMS1, C21orf91, SLC25A40, TNFAIP8, RP2, SLC5A3, PMP22, TINAGL1, LRIF1, AP1S3, ITPRIPL2, PLEKHA3, TGFBR2, FURIN, DSG2, ARHGAP18, MYADM, CLOCK, PAPPA, RARG, DENND6A, ATP1B1,
MTMR4, PPL, LRRC58, TGFBI, SLC10A3, TCF19, AHNAK2, COL1A1, IGF2BP3, KLF9, NEK7

Targets supported by PAR-CLIP, Western Blot, qPCR (1):
- CHMP2B (charged multivesicular body protein 2B)

Targets supported by PAR-CLIP, qCLASH (14):
MT-ND2 MT-CO2 MT-ND1 GLG1 MT-ND5 MT-CO1 YME1L1 AGO2 MT-CO3 H2AC13 MT-ATP6 REEP3 MT-ND4 ZFP36

Targets supported by RNA-Seq (144):
- ABCD1 (ATP binding cassette subfamily D member 1)
- ABCG1 (ATP binding cassette subfamily G member 1)
- ABTB1 (ankyrin repeat and BTB domain containing 1)
- ACAP3 (ArfGAP with coiled-coil, ankyrin repeat and PH domains 3)
- ADAMTS10 (ADAM metallopeptidase with thrombospondin type 1 motif 10)
- ADGRG1 (adhesion G protein-coupled receptor G1)
- AKR1C1 (aldo-keto reductase family 1 member C1)
- ALCAM (activated leukocyte cell adhesion molecule)
- ALDH3A1 (aldehyde dehydrogenase 3 family member A1)
- ALS2CL (ALS2 C-terminal like)
- AMMECR1 (AMMECR nuclear protein 1)
- ANPEP (alanyl aminopeptidase, membrane)
- AQP1 (aquaporin 1 (Colton blood group))
- ARL13B (ARF like GTPase 13B)
- ARL5A (ARF like GTPase 5A)
- BMAL2 (basic helix-loop-helix ARNT like 2)
- BMPER (BMP binding endothelial regulator)
- CAST (calpastatin)
- CLCN5 (Cl-/H+ antiporter 5)
- CLDN12 (claudin 12)
- CLEC18C (C-type lectin domain family 18 member C)
- CLMP (CXADR like cell adhesion molecule)
- CNOT9 (CCR4-NOT transcription complex subunit 9)
- COL15A1 (collagen type XV alpha 1 chain)
- COL4A1 (collagen type IV alpha 1 chain)
- CORO2A (coronin 2A)
- CRYBG1 (crystallin beta-gamma domain containing 1)
- CYB561A3 (cytochrome b561 family member A3)
- CYP2S1 (cytochrome P450 family 2 subfamily S member 1)
- DYNLT3 (dynein light chain Tctex-type 3)
- EMB (embigin)
- ENTPD4 (ectonucleoside triphosphate diphosphohydrolase 4)
- ENTREP3 (endosomal transmembrane epsin interactor 3)
- FAM13C (family with sequence similarity 13 member C)
- FAM199X (family with sequence similarity 199, X-linked)
- FBN1 (fibrillin 1)
- FKBP7 (FKBP prolyl isomerase 7)
- FOXE1 (forkhead box E1)
- FOXF2 (forkhead box F2)
- FOXL1 (forkhead box L1)
- GAN (gigaxonin)
- GCLM (glutamate-cysteine ligase modifier subunit)
- GFPT2 (glutamine--fructose-6-phosphate transaminase 2)
- GIPC3 (GIPC PDZ domain containing family member 3)
- GLP2R (glucagon like peptide 2 receptor)
- GNE (glucosamine (UDP-N-acetyl)-2-epimerase/N-acetylmannosamine kinase)
- GNPNAT1 (glucosamine-phosphate N-acetyltransferase 1)
- GPAT3 (glycerol-3-phosphate acyltransferase 3)
- GPR180 (G protein-coupled receptor 180)
- HAS2 (hyaluronan synthase 2)
- HGSNAT (heparan-alpha-glucosaminide N-acetyltransferase)
- HLTF (helicase like transcription factor)
- HMMR (hyaluronan mediated motility receptor)
- HR (HR lysine demethylase and nuclear receptor corepressor)
- IGF1 (insulin like growth factor 1)
- IGFBP5 (insulin like growth factor binding protein 5)
- ITGB4 (integrin subunit beta 4)
- KCNJ12 (potassium inwardly rectifying channel subfamily J member 12)
- KCNN4 (potassium calcium-activated channel subfamily N member 4)
- KCTD12 (potassium channel tetramerization domain containing 12)
- KCTD16 (potassium channel tetramerization domain containing 16)
- LAMB3 (laminin subunit beta 3)
- LBH (LBH regulator of Wnt signaling pathway)
- LDLRAD3 (low density lipoprotein receptor class A domain containing 3)
- LDLRAD4 (low density lipoprotein receptor class A domain containing 4)
- LGR5 (leucine rich repeat containing G protein-coupled receptor 5)
- LGR6 (leucine rich repeat containing G protein-coupled receptor 6)
- LOX (lysyl oxidase)
- MAGT1 (magnesium transporter 1)
- MAP3K2 (mitogen-activated protein kinase kinase kinase 2)
- MAP3K20 (mitogen-activated protein kinase kinase kinase 20)
- MAP3K6 (mitogen-activated protein kinase kinase kinase 6)
- MBLAC2 (metallo-beta-lactamase domain containing 2)
- MEGF6 (multiple EGF like domains 6)
- MELK (maternal embryonic leucine zipper kinase)
- MICAL2 (microtubule associated monooxygenase, calponin and LIM domain containing 2)
- MISP (mitotic spindle positioning)
- MLLT3 (MLLT3 super elongation complex subunit)
- MRPL34 (mitochondrial ribosomal protein L34)
- MUC16 (mucin 16, cell surface associated)
- MUC5AC (mucin 5AC, oligomeric mucus/gel-forming)
- MYO1E (myosin IE)
- MYO1G (myosin IG)
- NEFH (neurofilament heavy chain)
- NFATC4 (nuclear factor of activated T cells 4)
- NRP2 (neuropilin 2)
- NSMAF (neutral sphingomyelinase activation associated factor)
- NTN4 (netrin 4)
- P4HA3 (prolyl 4-hydroxylase subunit alpha 3)
- PCSK1 (proprotein convertase subtilisin/kexin type 1)
- PDLIM7 (PDZ and LIM domain 7)
- PGM2L1 (phosphoglucomutase 2 like 1)
- PI4K2B (phosphatidylinositol 4-kinase type 2 beta)
- PINK1 (PTEN induced kinase 1)
- PINX1 (PIN2 (TERF1) interacting telomerase inhibitor 1)
- PITPNM3 (PITPNM family member 3)
- PLA2R1 (phospholipase A2 receptor 1)
- PLEKHA2 (pleckstrin homology domain containing A2)
- PLPPR2 (phospholipid phosphatase related 2)
- PLXDC2 (plexin domain containing 2)
- PLXNA2 (plexin A2)
- PNRC2 (proline rich nuclear receptor coactivator 2)
- POGLUT2 (protein O-glucosyltransferase 2)
- PPP6R3 (protein phosphatase 6 regulatory subunit 3)
- PSMD5 (proteasome 26S subunit, non-ATPase 5)
- PTPRB (protein tyrosine phosphatase receptor type B)
- RAB27B (RAB27B, member RAS oncogene family)
- RALGPS2 (Ral GEF with PH domain and SH3 binding motif 2)
- RASA4 (RAS p21 protein activator 4)
- RCOR1 (REST corepressor 1)
- RNF130 (ring finger protein 130)
- RNGTT (RNA guanylyltransferase and 5'-phosphatase)
- RPIA (ribose 5-phosphate isomerase A)
- SEPTIN10 (septin 10)
- SERPINE1 (serpin family E member 1)
- SGMS2 (sphingomyelin synthase 2)
- SGTB (small glutamine rich tetratricopeptide repeat co-chaperone beta)
- SH3BP2 (SH3 domain binding protein 2)
- SLC1A1 (solute carrier family 1 member 1)
- SLC27A4 (solute carrier family 27 member 4)
- SLFN5 (schlafen family member 5)
- SMG9 (SMG9 nonsense mediated mRNA decay factor)
- STEAP3 (STEAP3 metalloreductase)
- STK38L (serine/threonine kinase 38 like)
- SULF2 (sulfatase 2)
- SUSD5 (sushi domain containing 5)
- SYNC (syncoilin, intermediate filament protein)
- TGFBR3 (transforming growth factor beta receptor 3)
- TMC7 (transmembrane channel like 7)
- TMEM43 (transmembrane protein 43)
- TMTC1 (transmembrane O-mannosyltransferase targeting cadherins 1)
- TNS4 (tensin 4)
- TRABD2B (TraB domain containing 2B)
- TRDMT1 (tRNA aspartic acid methyltransferase 1)
- TRUB1 (TruB pseudouridine synthase family member 1)
- TSC22D3 (TSC22 domain family member 3)
- TSHZ2 (teashirt zinc finger homeobox 2)
- TYW3 (tRNA-yW synthesizing protein 3 homolog)
- USP40 (ubiquitin specific peptidase 40)
- VAMP7 (vesicle associated membrane protein 7)
- VANGL1 (VANGL planar cell polarity protein 1)
- VASN (vasorin)
- WLS (Wnt ligand secretion mediator)
- ZCCHC24 (zinc finger CCHC-type containing 24)

Targets supported by RNA-Seq, qCLASH (1):
- ATXN3 (ataxin 3)

Targets supported by qCLASH (8):
FZD6, C5orf22, NFATC1, MT-ND4L, PPDPF, DUSP5, VMA21, EREG
